Organism: Mus musculus
Source: CellMarker 2.0
Tissue: Undefined
Condition: normal

Marker genes (1):
- Ifng (interferon gamma): experiment (PMID 33462455)

Cell type: T helper 1(Th1) cell, Undefined
Cell Ontology: CL:0000545
Papers: A fresh look at the T helper subset dogma . Nature immunology 2021 (PMID 33462455)
